arachidonate 5-lipoxygenase activity
Gallus gallus, Gene Ontology annotations

Catalysis of the reaction: (5Z,8Z,11Z,14Z)-eicosatetraenoate + O2 = H2O + leukotriene A4.

Identifier: GO:0004051
Parent terms: is a oxidoreductase activity, acting on single donors with incorporation of molecular oxygen, incorporation of two atoms of oxygen
Aspect: molecular function
Evidence codes: IBA biological aspect of ancestor; IEA electronic annotation

Genes annotated directly (1):
- ALOX5 (arachidonate 5-lipoxygenase): enables, IEA; IBA
